Organism: Mus musculus
Source: Gene Ontology annotations
Aspect: molecular function
Evidence codes: IBA biological aspect of ancestor; IDA direct assay; IEA electronic annotation; IMP mutant phenotype; ISO sequence orthology; ISS sequence or structural similarity

Genes annotated directly (6):
- Slc4a4 (solute carrier family 4 (anion exchanger), member 4): enables, IDA PMID:11171615; IDA PMID:12388213; IDA PMID:19033647; ISS; 4 more
- Slc4a5: enables, IDA PMID:18588858; IBA; IEA; ISO
- Slc4a10: enables, IDA PMID:20566632; IBA; ISO; IEA
- Slc4a9: enables, IMP PMID:23610411; IBA
- Slc4a7: enables, IMP PMID:16439691; IMP PMID:22586225; IMP PMID:23401617; IBA; 1 more
- Slc4a8 (solute carrier family 4 (anion exchanger), member 8): enables, IBA; IEA; ISO

GO term: sodium:bicarbonate symporter activity
Enables the transfer of a solute or solutes from one side of a membrane to the other according to the reaction: Na+(out) + HCO3-(out) = Na+(in) + HCO3-(in).
Identifier: GO:0008510
Synonyms: sodium:hydrogencarbonate symporter activity
Parent terms: is a solute:sodium symporter activity; is a monoatomic cation:bicarbonate symporter activity
